Organism: Homo sapiens
Source: Enrichr library Rare Diseases AutoRIF ARCHS4 Predictions
Set type: genes associated with a disease
Resource: https://amp.pharm.mssm.edu/geneshot/

Genes (200):
SIGLEC7, CD55, GPT, SAMD4A, ALDH2, LDHD, STBD1, SPSB1, LGMN, ANXA11, MTCYBP16, SERINC2, PLIN1, RXRA, HNMT, MICU2, GBA1, PC, CXCL16, ACACB, OGFR, PTPN3, CD163, RETSAT, RP11-295K3.1,
POR, NAGLU, P2RY6, TMBIM1, ADAP2, DCAF6, LPL, FTL, BCAM, TRIM63, F11R, TBC1D8, EPAS1, PKD2L1, HEXB, AOC3, C2, DCAF10, STEAP4, SDC1, IL13RA1, NPR1, TNFRSF1A, TMT1A, TMEM127,
CTSZ, RP3-340B19.2, RBM47, ACADVL, DNASE2, BCL3, SLC7A2, SLC49A3, ALDH3A2, ADAM15, PNPLA2, NINJ1, TYROBP, MMP19, ASPH, CD9, LAMP1, COX7A1, ACSF2, CTSA, HSD3B7, KCNQ1, TMEM139, RAB7B, MCRIP2,
MGAT1, LGALS3BP, TRIP10, ASAH1, SPHK1, PLEKHG3, MAPKAPK2, GSN, AIFM2, G0S2, AQP7, PSAP, C1orf116, EMP2, C1QC, RHOD, C5AR1, FUCA1, SQSTM1, CREG1, TTC38, MAN2B2, CD14, CEBPB, ACSL1,
TMEM37, ABCD1, CD163L1, ECHDC2, SQOR, TACC2, BACE2, METRNL, STAB1, CD151, PYGL, PXDC1, B4GALT1, TPCN1, PACSIN3, GPX4, MYO7A, SIK2, SERPINB6, SELENOP, MCOLN1, CD59, PRSS36, GLP2R, ITPKC,
TMEM176B, ACP2, KIF1C, CD68, TMBIM6, ETFDH, ADIPOQ, EPHX1, MAFK, ITGB6, NPC2, SIGLEC1, MAPK13, LY6K, PDK4, ESRRA, THBD, C4BPB, BCAP31, ACOX1, CFD, WI2-1896O14.1, SLC8B1, SLC43A2, ABCC6,
OGDH, SGMS2, CDH1, CEBPA, CD63, NPL, TMEM51, LTBR, ASS1, CTSD, ESRP2, TNS1, GPD1, FCGRT, ITPRIPL2, ADH1B, RNASE1, IFNGR2, SDC4, RAB20, TINAGL1, MYO1C, AVPI1, CEBPD, SCPEP1,
ECHDC3, UNC93B1, DUSP3, VSIG4, CERS2, GNS, C1QA, TOM1, CTSB, MTARC1, ELF3, ICAM1, LILRB5, ADIRF, S100A11, GRN, FZD4, TUFT1, GAA, OSGIN1, SLC25A10, COBLL1, SPR, HEXA, AGPAT2

Gene set: Basal ganglia disease biotin-responsive
